Kinase: MELK (maternal embryonic leucine zipper kinase)
Species: Homo sapiens
Database: PTMsigDB
Category: kinase substrate sites curated by PhosphoSitePlus

Substrates and sites (4):
- EIF4B (eukaryotic translation initiation factor 4B): S406; S422
- MELK (maternal embryonic leucine zipper kinase): T539; T387; T494; S431; T398; T167; S171; S405; T409; S356; Y438; S529; Y367; S505; S407; S336; S343; S391; Y163; S253; T56
- EZH2 (enhancer of zeste 2 polycomb repressive complex 2 subunit): S220
- CDC25B (cell division cycle 25B): S169; S323
